Organism: Homo sapiens
Source: Harmonizome dataset TargetScan Predicted Nonconserved microRNA Targets
Set type: microRNA
Association: target gene-microRNA associations predicted using nonconserved miRNA seed sequences
Measurement: association by computational motif search

Genes (430):
TPK1, SNTN, MCIDAS, FAM24A, PMP2, NBPF11, NBPF15, UGT1A7, PDCD2, DCAF4, ZNF284, TMPRSS11F, TCF24, ZNF431, THAP5, TRMT9B, UGT1A10, SEC23A, SUPT20H, UGT1A8, UGT1A9, UGT1A4, PF4V1, CSTA, UGT1A5,
UGT1A1, SLC1A7, UGT1A6, RSAD2, UGT1A3, RSL24D1, PRRG1, JAGN1, NOX5, PLGLB2, PLGLB1, IRF6, ZNF100, CCDC73, TBX21, SELE, ZNF248, ALKAL2, ITGA11, TESK2, XPOT, SNRPD1, FMO3, LY9, C6orf141,
TOMM7, SUGT1, ST3GAL6, FKBP1A, BBS10, MLANA, PIN4, SDR16C5, HS6ST2, MPZL2, ATP6V0D2, USP49, IRS4, AQP11, FLT1, ZNF416, MFF, HEATR5A, AVPR1A, RIOK3, NOM1, KCTD3, TRUB1, TAC1, DISC1,
ADAMTS8, CNBP, SLC11A2, SCUBE2, LRRK2, TNFSF4, ICE2, RB1CC1, PTGDR, SULT1C2, ZNF432, CDKN3, ABL1, PABPC4, PLEKHH1, THSD4, COX11, FBXW2, OSBPL3, POFUT1, MACC1, APPL1, SENP7, MRPL22, KIF1B,
ASPH, RBM7, BKGD, ZNF705D, SERPINB9, SLC6A15, TMEM41B, RUNX1, IGSF6, WDR33, CCNG1, MEOX2, NIPSNAP3B, SAPCD2, MYLK3, OPA3, GRB10, HSPA13, LACC1, ZNF655, SERPINB13, ADAM23, TRPC5OS, GDAP1, UBXN8,
MTCL1, CEP43, MRPL15, PRR11, CD80, CORIN, FAM161A, GABPB1, IL6R, WDR44, ADGRE5, ZNF677, IER3IP1, SNRPB2, FAM24B, DDOST, SLC60A2, ZNF662, LBR, C5orf63, NUDT13, DDX59, FRA10AC1, CD2AP, PHF14,
SLC35A5, ZNF558, ST20-MTHFS, TBC1D5, SLC25A15, ITGA6, LGR4, TENT4B, GNAI1, ZNF12, COG3, CCDC144NL, ARPC5, MTHFS, NAP1L4, EEPD1, ALG2, INSL5, NAP1L2, STAT5A, BAG2, HTR2A, ZNF599, HSPA4L, LAMP2,
LCP2, PLCL1, PDK2, CBR4, PLD6, KIDINS220, SMIM15, BCL9, NOX1, AK2, TDRD6, SLITRK2, KBTBD13, KCNIP4, SOCS5, ACOT13, MCPH1, LATS2, TASOR, ACP5, SUMO1, ASTN1, SPDL1, DARS1, FNDC9,
SDHC, RAB3D, SCP2, NDNF, PSMA5, ATE1, USH2A, ITPRID2, SYNE3, HDAC9, GPR137C, LTBP1, LHFPL6, NOL9, RSPO2, FBXO3, SMIM7, MAGEB4, PCDH10, LZIC, ZMYM2, CCDC47, PGRMC2, SESTD1, PCBP3,
SPATA6L, TSEN2, SLC25A27, TAF12, ACSL3, LRRC27, B3GNT2, TNFAIP6, DORIP1, AP3S1, GRIA4, ZNF606, ZFPM2, ANGPTL1, GABRA5, E2F4, EGFR, PHETA2, LOX, THAP9, ANKS1B, CD163, GSTT2B, DDX43, OR7D2,
TNFRSF10D, DNAAF5, GSTT2, RNF222, CEP57, GDAP2, JAZF1, RNF20, PAK1IP1, ERP29, ACTA1, FAM9A, SVBP, HOPX, LYSMD3, FAM9B, SLC19A2, CGNL1, RPL36A, PCK1, SSX2IP, NSL1, MEGF10, TRMT112, APC2,
SLC16A14, EDA, DNAL1, CST9L, ABCB10, C5orf22, FAM180A, OSGIN2, TBCEL, LOXL1, ZKSCAN2, UCP3, SHTN1, ZSCAN23, PCDH8, PTGER4, FAM9C, TMEM100, MRPL44, RWDD3, GABRG1, CT47A6, MIS18BP1, PPP2R5E, COL15A1,
ABCB8, STRN, SMCO3, ZNF235, CT47A5, CT47A4, RANBP6, CFDP1, RNF7, STXBP1, CARD8, SLC7A2, BEAN1, FAP, WDR59, SLC25A16, GOLT1B, YY1, CT47A10, ZNF549, CT47A1, CT47A9, CT47A8, ELOVL2, HMGB1,
OGG1, PLEKHA8, RFX7, SEH1L, ASTN2, MAN1C1, IBA57, LOC643802, CT47A11, CT47A2, CT47A3, DHX40, DLAT, SDHD, TMEM209, CT47B1, CT47A7, GSN, RAB27B, GET1, TRIM4, MSANTD3-TMEFF1, MICU3, JADE2, KAZN,
BCKDHB, PPM1E, PRDM1, SAP25, GTF2H5, OR51E1, SLC10A2, FST, SLC44A5, ATG12, RPA1, PGK1, KLHL7, ADCY7, STK3, CXCL1, C1orf116, ATM, EDA2R, FPR3, TMEFF1, CRIP2, PNMA5, ESYT3, SULF2,
ZCCHC8, SLC10A7, ORMDL3, ZNF90, PDHA1, MARVELD1, TMEM192, ALG13, TMEM87A, ZNF502, ALS2, C1QTNF7, FAT4, SNAPIN, GYG1, RECQL, CCNYL1, NUP98, LANCL1, VSX1, EDDM3A, PRKAB1, ZNF33A, CDCA2, PRH1,
PRH2, ARHGEF26, PATJ, SMC2, OGN, PFKM, KLHL8, SDC2, CEP85L, DYNC1I1, SIAE, APH1B, SAMTOR, DDX24, CSMD3, STK26, LIMCH1, SLC35D1, TENT2, PPFIBP1, KMT5B, DPY19L1, EMCN, ATP6V1G1, KLF11,
DZIP1, ELMOD1, ZNF234, FAM114A2, SPEF1

Gene set: hsa-miR-200a
Link: http://www.targetscan.org/cgi-bin/targetscan/vert_70/targetscan.cgi?mirg=hsa-miR-200a
